Compound: oxamniquine
Species: Homo sapiens
Database: DSigDB
Evidence: approved drug, PubChem bioassay activity

Targets (1):
- DRD2 (dopamine receptor D2)
